Organism: Homo sapiens
Source: Harmonizome
Gene-disease associations sourced from curated repositories, GWAS catalogues, animal models and the scientific literature

RAC2 (Neutrophil Immunodeficiency Syndrome; Neutrophil immunodeficiency syndrome is a primary immunodeficiency characterized by neutrophilia with severe neutrophil dysfunction, leukocytosis, a predisposition to bacterial infections and poor wound healing, including an absence of pus in infected areas. (Orphanet Rare Disease Ontology, Orphanet_183707))
CD38, COL12A1, COL4A5, IRS4 (Subungual Exostoses)
C12orf57, CHD7, COL5A1, CCNQ, SEMA3E (Bat Ear)
ACR, HLA-B, MTX1, TNF, ZFP36 (Dactylitis)
CTNNB1 (Superficial Fibromatosis)
FBN1, TGFBR1 (Abnormal Cardiac Ventricle Morphology)
CSF3, EBI3, GATA1, IL18R1, MYB (Childhood Acute Basophilic Leukemia)
SMUG1 (Plasma Cell Myeloma Recurrent)
ARID1A, GJA1, NKX2-5, PUF60 (Congenital Hypoplasia Of Aortic Arch)
ITPR1, ITPR3, SYP (Sporadic Olivopontocerebellar Atrophy)
CRP, HDGFL2 (Acute Febrile Illness)
FOXO1 (Fusion-Negative Alveolar Rhabdomyosarcoma)
MX1 (African Swine Fever)
IFNG, IL1B, TNF (Proliferative Synovitis)
ALMS1, HLA-B, HSD17B3, IKZF1 (Abnormality Of The Urethra; An abnormality of the urethra, i.e., of the tube which connects the urinary bladder to the outside of the body. (Human Phenotype Ontology, HP_0000795))
TPO (Deficiency Of Iodide Peroxidase (Disorder))
IGSF3, IL6 (Lacrimal Duct Obstruction)
MDM2 (Benign Tumor Of Salivary Gland)
TSHR (Thyroid Hypertrophy)
BMX, EPHA3 (Brain Damage, Chronic)
GATA6 (Totally Absent Pericardium)
ANO5, CLCN7, TNFSF11 (Osteomyelitis Of Mandible)
DYRK1A, MED13 (Moderate Expressive Language Delay)
DGUOK, MPV17, SAMHD1, TFAM (Deoxyguanosine Kinase Deficiency)
CYP19A1 (Placental Aromatase Deficiency)
BMI1, ERBB2, KHDRBS3 (Recurrent Medulloblastoma)
LCT (Primary Lactase Deficiency)
ALAS2, CDAN1 (Macrocytic Dyserythropoietic Anemia)
AQP4, KRT20, MOG, MS4A1 (Recurrent Optic Neuritis)
ABHD12 (Polyneuropathy, Hearing Loss, Ataxia, Retinitis Pigmentosa, And Cataract)

Collection: DisGeNET Gene-Disease Associations
